nuclear polyadenylation-dependent rRNA catabolic process
Gallus gallus, Gene Ontology annotations

The chemical reactions and pathways occurring in the nucleus and resulting in the breakdown of a ribosomal RNA (rRNA) molecule, including RNA fragments released as part of processing the primary transcript into multiple mature rRNA species, initiated by the enzymatic addition of a sequence of adenylyl residues (polyadenylation) at the 3' end the target rRNA.

Identifier: GO:0071035
Parent terms: is a nuclear RNA surveillance
Aspect: biological process
Evidence codes: IBA biological aspect of ancestor; IEA electronic annotation

Genes annotated directly (1):
- EXOSC10 (exosome component 10): involved in, IBA; IEA

Genes annotated directly: involved in, IBA (4):
EXOSC8, EXOSC3, ZCCHC7, EXOSC2
